# gga-miR-12215-5p

Organism: Gallus gallus
Source: miRDB v6.0
Method: targets predicted by MirTarget, scored from 50 to 100; a score above 80 is most likely real

Predicted targets, score 80 to 90 (3):
ADCYAP1, POU3F4, ZIC2

Predicted targets, score 90 to 100 (2):
SCN8A, HSD11B2

Transcript models since retired from RefSeq, score 80 or more (2):
XM_015300258, XM_015300259
